Gene set: Hypokalemic periodic paralysis ORPHA:681
Species: Homo sapiens
Database: Enrichr library Orphanet Augmented 2021
Set type: genes associated with a disease
Resource: http://www.orphadata.org/

Genes (103):
CACNA1S TNNT3 SPI1 KLHL40 MYOD1 MYF5 MYL3 PLIN5 ACTA1 SLC2A4 ACTN3 RCSD1 TNNC2 MYH2 ALPK3 LGALS12 ART1 F13A1 MPEG1 PPP1R3A DES CASQ1 RPL7P3 TNNI2 HBB
LMOD3 ASB15 PGAM2 CDH23 FITM1 MYH7 HJV PADI2 PRKAG3 SMYD1 MUSTN1 TNNI1 STAB1 HBA2 SMTNL1 CHRND HMCN2 TTN AMPD1 KBTBD13 CSRP3 PYGM CACNG1 TRDN LOXHD1
PRSS42P FBXO40 CASQ2 LMOD2 STAC3 TXLNB ASB10 MYBPC2 LRRC30 MYL11 XIRP2 SRL CD36 APOBEC2 MYF6 MYOG HRC MYBPH KCNE3 MROH5 RYR1 CLCN1 NRAP COX6A2 P2RX1
STYXL2 DUSP13B SIGLEC1 MYL1 COQ8A MYL2 DHRS7C PPDPFL DUSP29 PLVAP SGCA PRSS45P MYOZ1 FGF6 CKM C10orf71 NEB LRRC25 UNC45B MYH6 SLN MYH8 CA3 MYOM1 MYH1
SCN4A NMRK2 MYO18B
